Cell type: CD8+ T helper 17 cell, Plasma
Species: Homo sapiens
Database: CellMarker 2.0
Papers: Autoantibody-positive healthy individuals with lower lupus risk display a unique immune endotype. The Journal of allergy and clinical immunology 2020 (PMID 32446964)
Tissue: Plasma
Condition: normal

Marker genes (2):
- CCR6 (C-C motif chemokine receptor 6): experiment (PMID 32446964)
- KLRB1 (killer cell lectin like receptor B1): reported as CD161; experiment (PMID 32446964)
